protein-cysteine methyltransferase activity
Gallus gallus, Gene Ontology annotations

Catalysis of the reaction: L-cysteinyl-[protein] + S-adenosyl-L-methionine = H+ + S-adenosyl-L-homocysteine + S-methyl-L-cysteinyl-[protein].

Identifier: GO:0106363
Synonyms: protein cysteine methylase activity; protein cysteine methyltransferase activity
Parent terms: is a S-methyltransferase activity; is a protein methyltransferase activity; is a S-adenosylmethionine-dependent methyltransferase activity
Aspect: molecular function
Evidence codes: IEA electronic annotation; ISS sequence or structural similarity

Genes annotated directly (2):
- DNMT3A (DNA methyltransferase 3 alpha): enables, IEA; ISS
- KMT2A (lysine methyltransferase 2A): enables, IEA
